Transcription factor: Six2 (sine oculis-related homeobox 2) (part 4 of 4)
Species: Mus musculus
Database: UniBind robust binding sites
Method: ChIP-seq peaks with a well-placed motif match, within 1000 bases of a transcription start site; from most of the collection's experiments

Genes with a site, most supported first, continued:
Lratd2, ENSMUSG00000097493, Gm18154, Gm49014, Dnaaf11, Khdrbs3, Trappc9, Ago2, Gm53029, Ly6a2, Top1mt, Ccdc166, Puf60, Mir1942, Hgh1, C030006K11Rik, Zfp647, Myh9, Card10, ENSMUSG00000084864, Pdxp, Micall1, Polr2f, 1700088E04Rik, Pick1,
Gm49486, Baiap2l2, Pla2g6, Gm16575, Nptxr, Gm49412, Apobec3, Mief1, Xpnpep3, St13, ENSMUSG00000103520, L3mbtl2, Aco2, Phf5a, Ccdc134, Gm49463, Mcat, Scube1, Tbc1d22a, Gm49472, Ttll8, Syt10, Cpne8, Kif21a, Slc2a13,
Gxylt1, Pced1b, Rpap3, Hdac7, Pfkm, Asb8, Lalba, Ddx23, Kmt2d, Gm49437, ENSMUSG00000116506, Spats2, Prpf40b, Tmbim6, Nckap5l, Gm49474, Dazap2, ENSMUSG00000097093, Cela1, AU021063, Atg101, Smim41, Mir1941, Gm36026, Rarg,
Mir196a-2, Hoxc8, Hoxc6, Cbx5, Hnrnpa1, Gm49482, Pde1b, Zfp597, Pam16, Nmral1, Gm15835, Glyr1, Ubn1, Eef2kmt, ENSMUSG00000087384, Gm26822, Shisa9, Ercc4, Mir484, Top3b, Ppm1f, Slc7a4, Smpd4, Trmt2a, Dgcr8,
Cdc45, Ufd1, Map6d1, ENSMUSG00000116913, Ap2m1, Vwa5b2, Gm49748, Eif4g1, Polr2h, Gm16863, Magef1, ENSMUSG00000116761, Mir8095, Crygs, Dnajb11, Tbccd1, Gm30505, Snord2, St6gal1, Il1rap, Gm49765, Fgf12, Xxylt1, Acap2, AV205837,
Gm24879, Ncbp2, Ncbp2as2, Pigx, Rnf168, Ubxn7, Tfrc, Tnk2, Umps, ENSMUSG00000094139, Cd86, ENSMUSG00000116821, Polq, Ndufb4, ENSMUSG00000084602, Gsk3b, Cfap91, Zbtb20, Naa50, Cfap44, Plcxd2, Gm8670, Cip2a, Dzip3, Alcam,
Impg2, Gm21050, Dcbld2, ENSMUSG00000086827, Riox2, ENSMUSG00000088288, Gm49655, 4930500H12Rik, Gm49678, ENSMUSG00000116643, ENSMUSG00000050299, Gm49603, 4930478L05Rik, Chodl, Gabpa, Cyyr1, Hemk2, Ltn1, ENSMUSG00000055972, Krtap13-20, Eva1c, Olig1, ENSMUSG00000116782, Son, Atp5po,
ENSMUSG00000087190, ENSMUSG00000097139, Cbr1, Cbr3, Chaf1b, Hlcs, Pigp, Ttc3, ENSMUSG00000116822, Hmgn1, Mx1, Mx2, Tmprss2, Prdm15, ENSMUSG00000116941, Gm41517, Serac1, Gtf2h5, Tulp4, Ezr, ENSMUSG00000023809, Prkn, Pacrg, Gm37402, Gm24794,
Gm49959, ENSMUSG00000064637, Afdn, Thbs2, ENSMUSG00000116851, Zfp960, Lix1, Has1, 6330415G19Rik, Hcfc1r1, Thoc6, 9530082P21Rik, Flywch2, Gm49911, ENSMUSG00000117488, Prss30, ENSMUSG00000098964, Abca3, Bricd5, Npw, Ndufb10, Telo2, Prss34, Wdr24, Mettl26,
Prr35, D630044L22Rik, ENSMUSG00000118107, Atp6v0e, Cuta, Syngap1, Hmga1, Gm49774, Rps10, ENSMUSG00000087387, Gm49804, Rps2-ps9, Ilrun, Tcp11, Gm50238, Fance, Srsf3, Gm16196, BC004004, ENSMUSG00000117575, Cmtr1, Zfand3, Gm50019, Btbd9, ENSMUSG00000118119,
ENSMUSG00000089622, Gm50102, ENSMUSG00000013562, Gm50455, Gm49999, Akap8, Zfp871, ENSMUSG00000091968, Zfp81, Actl9, Zfp414, Rps28, Zbtb22, H2-DMb2, H2-Ea, ENSMUSG00000083522, Gpsm3, Rnf5, Tnxb, C2, Zbtb12, 1110038B12Rik, Gm25744, Abhd16a, Ddx39b,
Gm22589, Flot1, Mdc1, Ppp1r18, ENSMUSG00000087443, Atat1, H2-T13, Gm20447, Rpp21, H2-M3, ENSMUSG00000106106, Esp8, 9130008F23Rik, Cd2ap, Adgrf1, Supt3, Spats1, Drc5, Slc35b2, Gm17080, Mrpl14, Tmem63b, Mrpl2, Klc4, Pex39,
Ubr2, ENSMUSG00000096361, Taf8, Ccnd3, Plcl2, Rab5a, Zfp119a, Shd, Sh3gl1, Ubxn6, Lonp1, Rfx2, Gtf2f1, ENSMUSG00000109739, Pdzph1, Nudt12, Gm24730, Gm49862, Pja2, Washc1, Gm4705, Gm47471, Gm36201, Lama1, Gm49945,
Lbh, Gm31328, Yipf4, Eif2ak2, Cebpzos, Cebpz, Ndufaf7, Galm, Morn2, Tmem178, Gm19689, Mcfd2, Msh6, Mir1893, Gm28529, Cables1, ENSMUSG00000097440, Rmc1, Gm50063, Cabyr, Impact, Dsc3, Klhl14, Nol4, Tpgs2,
AW554918, Ammecr1l, Camk4, ENSMUSG00000097710, Etf1, Hspa9, Smim33, Gm50199, Cd14, Hars1, Hars2, Zmat2, Pcdhb1, Pcdhgc4, Diaph1, Rnf14, Gnpda1, ENSMUSG00000085289, Tcerg1, Stk32a, Kcnn2, ENSMUSG00000118074, Ticam2, Hsd17b4, ENSMUSG00000095482,
Snx2, ENSMUSG00000088617, Gm19519, Slc12a2, Iigp1, Gm25834, ENSMUSG00000097324, 1500015A07Rik, Apcdd1, Gm50128, Gm50171, Gm26972, Atp8b1, Gm50352, Malt1, ENSMUSG00000117992, Gm36092, Gnal, B430212C06Rik, Prelid3a, Ptpn2, Cep192, 4930549G23Rik, ENSMUSG00000117891, ENSMUSG00000117889,
Mbd1, Rpl17, Gm23301, Gm26202, Snord58b, Hdhd2, Ark2c, Atp5f1a, Pard6g, Gm21886, Gm41790, Gm50211, Nfatc1, Gm47273, 4930592I03Rik, Gm52988, Gm31503, Gm50413, Gm50420, Ptgr3, Timm21, Fbxo15, Neto1, Gm5971, Gm45871,
Gm50374, Gm2141, Pitpnm1, ENSMUSG00000117718, Ankrd13d, Pcx, Rbm14, Gm21992, Dpp3, Cd248, LOC132660285, ENSMUSG00000118263, AI837181, Cfl1, Map3k11, Pcnx3, Gm50315, Ltbp3, ENSMUSG00000098865, Cdc42ep2, Ehd1, Gm14963, Sf1, Nrxn2, Gpr137,
Bad, Fkbp2, Vegfb, Stip1, Otub1, Rtn3, Plaat3, Slc22a30, Gm24453, Gm24452, Gm22744, Tmem179b, Bscl2, Snora57, 1810009A15Rik, Mir5136, Gm49416, B3gat3, Ahnak, Gm50343, Rab3il1, Fads3, Ms4a10, Fam111a, Vps13a,
ENSMUSG00000046388, ENSMUSG00000099316, Prune2, Gm50181, D030056L22Rik, Zfand5, Cemip2, Klf9, ENSMUSG00000096249, Tjp2, Dmrt3, ENSMUSG00000118001, Glis3, Slc1a1, Rcl1, Plgrkt, Ric1, Sgms1, Sgms1os1, Gm26902, Pank1, Pcgf5, Gm47735, Gm47773, Tnks2,
A330032B11Rik, Kif11, Cep55, ENSMUSG00000069554, Noc3l, Tbc1d12, Tm9sf3, Frat1, Frat2, Pgam1, Hoga1, Zfyve27, Erlin1, Bloc1s2, Scd2, Gm50337, Mir6405, Sfxn3, Kazald1, Armh3, 4930505N22Rik, Stn1, Gm45352, Sorcs1, Xpnpep1,
ENSMUSG00000118369, Zdhhc6, Vti1a, Casp7, Gm32441, ENSMUSG00000118178, Gfra1, Hspa12a, Dennd10, Zfp950, Meig1, Dclre1c, Gm36988, Frmd4a, Bend7, Ccdc3, Camk1d, Sec61a2, ENSMUSG00000085818, Gata3, ENSMUSG00000083900, Itga8, ENSMUSG00000104106, Cacnb2, Arl5b,
Nsun6, Mllt10, ENSMUSG00000081619, Gm13346, Enkur, Thnsl1, Spopl, Noxa1, Nelfb, Cysrt1, Man1b1, Sapcd2, Traf2, Kcnt1, Camsap1, Ubac1, Gm13554, Dipk1b, Gm25541, Gm13421, Cel, ENSMUSG00000078061, Ttf1, Mir219a-2, Mir219b,
Dync2i2, Pkn3, Tbc1d13, Spout1, Sh3glb2, Crat, Exosc2, Gm13427, LOC139307843, Prrc2b, ENSMUSG00000099155, Ptges2, Gm37169, Ttc16, Ptrh1, Cfap157, Niban2, Gm13523, Ralgps1, Zbtb43, Gm38389, Fbxw2, Cutal, ENSMUSG00000085599, Ptgs1,
Rc3h2, Strbp, Nr6a1, Olfml2a, ENSMUSG00000098367, ENSMUSG00000099117, Acvr2a, Gm13525, Gm13490, Fmnl2, Dapl1, ENSMUSG00000081157, ENSMUSG00000086603, Marchf7, Scn2a, Lrp2, Klhl41, Gm13631, Gad1, Gad1os, Cybrd1, Dync1i2, ENSMUSG00000086846, Metap1d, Itga6,
Pdk1, ENSMUSG00000085439, 6430710C18Rik, Sp3os, Atf2, Lnpk, ENSMUSG00000087205, Hoxd11, Gm18494, Prkra, Cwc22, Frzb, ENSMUSG00000086436, Ctnnd1, Ypel4, Smtnl1, Or5g9, Or5j3, Fnbp4, Agbl2, Cstpp1, Slc35c1, Rag1, Gm13905, Slc1a2,
Lmo2, Tcp11l1, Depdc7, Qser1, ENSMUSG00000098946, ENSMUSG00000099166, ENSMUSG00000099243, Mpped2, Kif18a, Gm45346, Emc4, Ryr3, Gm13966, Grem1, Scg5, Dph6, Gm13972, Tmco5a, Bub1b, Chst14, Rad51, Gm14207, Chac1, Mapkbp1, Tmem87a,
Ttbk2, Tmem62, ENSMUSG00000105465, Ccndbp1, Trp53bp1, Wdr76, Sord, Gatm, Atp8b4, Sppl2a, Kcnip3, Mall, Gm25703, Sirpa, Idh3b, Ddrgk1, Slc4a11, Adissp, Prokr2, Gm14099, Shld1, Lrrn4, Bmp2, Plcb1, ENSMUSG00000085709,
Jag1, Pcsk2, Pcsk2os1, Smim26, Slc24a3, Crnkl1, Cfap61, A930019D19Rik, Zfp1001, Acss1, E130215H24Rik, Ninl, Nsfl1c, Angpt4, Fam110a, Defb21, Id1, ENSMUSG00000093306, Nol4l, Commd7, Pxmp4, Acss2, Edem2, Tgif2, 5730471H19Rik,
Src, Lbp, Gm25129, Top1, Gm14255, Gm11454, Tox2, Ttpal, Rims4, Tomm34, Stk4, Kcns1, Snx21, Spata25, Ctsa, Neurl2, Ncoa5, Trp53rka, Gm11465, Sulf2, Gm11468, Arfgef2, Kcnb1, B4galt5, Rnf114,
ENSMUSG00000087648, Atp9a, Gm14260, Bcas1os2, Rae1, ENSMUSG00000078872, Phactr3, Cdh4, Hrh3, Adrm1, Lama5, Rps21, Mir3091, Gata5, Slco4a1, Gid8, Dido1, ENSMUSG00000074507, Ppdpf, Stmn3, Tpd52l2, Fabp5, ENSMUSG00000082766, Cp, Tbl1xr1,
Gm37136, Tmem212, Pld1, Gm33051, Gm38066, Gm38197, ENSMUSG00000065361, ENSMUSG00000102505, Actrt3, Sec62, ENSMUSG00000097786, Sox2ot, ENSMUSG00000098795, Dcun1d1, ENSMUSG00000085655, Mccc1, Mccc1os, Acad9, Gm42208, Bbs7, Trpc3, Afg2a, Nudt6, Gm42751, Fat4,
ENSMUSG00000086181, Mfsd8, Gm2011, Fundc2b, Gm40040, ENSMUSG00000103843, D3Ertd751e, Sclt1, 1700027H10Rik, ENSMUSG00000103713, Gm7977, ENSMUSG00000103012, Elf2, Naa15, ENSMUSG00000074603, Maml3, Gm37465, ENSMUSG00000105840, Ufm1, Trpc4, Spart, Wwtr1, Commd2, Rnf13, 1700007F19Rik,
ENSMUSG00000104586, Tsc22d2, Eif2a, Serp1, ENSMUSG00000106553, Mbnl1, B430305J03Rik, Arhgef26, Plch1, Rarres1, Trim59, Nmd3, Gm23484, Gm37784, Etfdh, 4930579G24Rik, Gm16000, Plrg1, ENSMUSG00000103261, Gm45790, Fhip1a, Cd5l, Arhgef11, ENSMUSG00000093230, Lrrc71,
Pear1, Prcc, Gm19439, Gpatch4, Iqgap3, Mef2d, Cct3, Tsacc, Smg5, Mir1905, Syt11, ENSMUSG00000078684, Gba1, Dpm3, Adar, Rab13, Rps27, Slc39a1, Gatad2b, Ilf2, S100a16, Gm38040, Rorc, Pogz, Rfx5,
Cers2, ENSMUSG00000093424, Ctsk, Golph3l, Gm42671, Ensa, Mcl1, BC028528, Plekho1, H3c15, H3c14, ENSMUSG00000097041, Polr3gl, Ankrd35, Gja5, Gm5544, Zfp697, Gm22341, Gm43467, Igsf3, Bcas2, Gm43260, Magi3, ENSMUSG00000104973, Gm29561,
Ppm1j, Inka2, Dennd2d, 2010016I18Rik, Dram2, Cept1, Kcna3, Lamtor5, Rbm15, Gnai3, Gpr61, Cyb561d1, Mybphl, Sars1, Cfap276, Elapor1, Gpsm2, Gm43097, Ntng1, Col11a1, Dph5, A930005H10Rik, Vcam1, Gpr88, Sass6,
Trmt13, Cnn3, Gm42928, Gm42929, F3, Gm43823, ENSMUSG00000057359, Mir760, ENSMUSG00000105057, Bcar3, Gm42994, D030025E07Rik, Gm42628, Elovl6, Gm35986, Egf, Rrh, Mcub, Col25a1, Etnppl, Ostc, Gm43522, Npnt, ENSMUSG00000105595, Tacr3,
Gm43430, ENSMUSG00000105325, Gm25080, Adh5, ENSMUSG00000105396, Tspan5, Stpg2, Gbp3, ENSMUSG00000106057, ENSMUSG00000106424, Odf2l, Bcl10, Dnai3, Ctbs, ENSMUSG00000105797, Ptgfr, Gm43618, ENSMUSG00000105698, Gm40182, ENSMUSG00000089376, Negr1, ENSMUSG00000085084, Lrrc40, Gm43362, Lyn,
Nsmaf, Chd7, Cfap418, ENSMUSG00000106355, Ints8, Dpy19l4, ENSMUSG00000080663, Rbm12b1, Wwp1, Klhl32, ENSMUSG00000087316, Rragd, Ube2j1, 4933421O10Rik, Rngtt, Gm11934, Cnr1, Spaca1, ENSMUSG00000095588, ENSMUSG00000088338, Zfp292, Aptx, Dnaja1, Mir207, Aqp3,
Vcp, Atosb, Atp8b5, Rusc2, Tesk1, Arhgef39, Gba2, Rgp1, Hint2, Glipr2, Gne, Gm12503, Rnf38, Melk, ENSMUSG00000086211, Zbtb5, 1700055D18Rik, Fbxo10, ENSMUSG00000088892, Galnt12, Col15a1, ENSMUSG00000087500, Tex10, Tmeff1, Grin3a,
Toporsl, Rad23b, Tmem245, Frrs1l, ENSMUSG00000085654, Txn1, Or2k2, Ugcg, Gm12529, Ptbp3, E130308A19Rik, Hdhd3, Atp6v1g1, Gm12911, Cdk5rap2, ENSMUSG00000081067, Gm11413, Psip1, Gm25899, Gm12421, Rps6, Mtap, Elavl2, Hook1, 9530080O11Rik,
Nfia, Patj, Usp1, Dock7, Gm12681, Ube2u, Ube2uos, Cachd1, E130102H24Rik, Ak4, Gm12791, Gm12797, Sgip1, Mier1, Slc35d1, Ndc1, Echdc2, Tut4, Txndc12, Btf3l4, Nrdc, Eps15, Mob3c, Nsun4, Zswim5,
ENSMUSG00000096280, Tmem53, Armh1, Cdc20, Gm24352, Svbp, Gm37817, Foxo6, Gm8439, Cited4, Ndufs5, Utp11, Inpp5b, Yrdc, 1110065P20Rik, Map7d1, Ago3, Zmym6, Ak2, Gm15906, Rbbp4, Zbtb8os, Iqcc, Mir7016, Fabp3,
ENSMUSG00000073752, Pum1, Epb41, Snora44, Snora16a, Snhg12, ENSMUSG00000105911, Trnau1ap, Med18, Wasf2, ENSMUSG00000083241, Lin28a, Gm13061, Gm13131, Mtfr1l, Tmem50a, Ifnlr1, Srsf10, Fuca1, Id3, Hnrnpr, ENSMUSG00000066178, 1700037C06Rik, Gm13001, ENSMUSG00000085833,
Gm13002, Pla2g2e, Nbl1, Iffo2, Arhgef10l, ENSMUSG00000086159, Padi1, Mfap2, Cplane2, Zbtb17, Gm13062, ENSMUSG00000081838, Prdm2, Vps13d, Zfp268, Zfp933, Miip, Fv1, Mir7022, Ubiad1, Mtor, ENSMUSG00000084807, H6pd, Gm13067, Slc2a5,
ENSMUSG00000087094, Rere, ENSMUSG00000085787, Gm23405, Per3, Klhl21, Gpr153, Rnf207, Gm833, Lrrc47, Smim1, Wrap73, Arhgef16, Pex10, Ski, Faap20, Tmem52, Ankrd65, Mrpl20, Aurkaip1, Ints11, Cptp, Ube2j2, Sdf4, B3galt6,
AW011738, Plekhn1, Noc2l, Fam133b, Gm43017, Pex1, Rbm48, Akap9, ENSMUSG00000105560, Steap2, Abcb1b, Gm5106, Gm37153, Dmtf1, Gsap, Psmc2, Dnajc2, Kmt2e, ENSMUSG00000088359, Gm43566, ENSMUSG00000105987, Hycc1, Klhl7, ENSMUSG00000086769, Slc4a2,
Smarcd3, 2900005J15Rik, Xrcc2, 9530036O11Rik, Gm43161, Rnf32, Mnx1, Ube3c, Drc1, Gm42765, Cenpa, ENSMUSG00000087258, Abhd1, Preb, Gm43660, Fosl2, Gm2420, ENSMUSG00000081618, Maea, Gm43459, Poln, Haus3, Zfyve28, ENSMUSG00000103608, Tbc1d14,
Bloc1s4, Gm43701, Evc, Stk32b, Tmem128, Drd5, Hs3st1, Bod1l, Lcorl, Lgi2, Anapc4, Slc34a2, ENSMUSG00000090642, Gm8182, Nwd2, 5830416I19Rik, Tbc1d1, Gm43721, C030018K13Rik, Tlr6, Fam114a1, Mir574, ENSMUSG00000087748, Wdr19, ENSMUSG00000107050,
ENSMUSG00000106978, ENSMUSG00000082420, Limch1, Shisa3, ENSMUSG00000106947, Atp8a1, Gm5108, Gabra2, Commd8, Nfxl1, Nipal1, Tec, ENSMUSG00000052154, Lrrc66, Gm43417, Gm42802, Exoc1, ENSMUSG00000103529, Gm22974, Rassf6, Mthfd2l, Areg, Cdkl2, G3bp2, Fam47e,
Prkg2, Gm16226, Hnrnpd, Sec31a, Hpse, Ptpn13, Nudt9, Gm43545, Thoc2l, Gbp9, Gbp8, Gbp4, Gbp11, Gm26519, Lrrc8c, ENSMUSG00000099061, Gm29464, Gm43592, Gm9850, Mtf2, Ccdc18, Tmed5, Crlf2, P2rx2, Ulk1,
Gm42778, ENSMUSG00000105376, Grk3, ENSMUSG00000106191, 2900026A02Rik, Lhfpl7, Mir7230, Coro1c, Dao, Mmab, Mvk, Gltp, Ankrd13a, 4930515G01Rik, Ywhaq-ps2, Mlec, Cox6a1, ENSMUSG00000107288, Rab35, 1110006O24Rik, Gm13839, Taok3, Wsb2, Rfc5, ENSMUSG00000086075,
Gm43051, ENSMUSG00000106991, Rbm19, Ddx54, Rita1, Oas1a, Ptpn11, Atxn2, ENSMUSG00000105795, LOC118568726, Psmd9, Gm15857, Hcar1, Vps37b, ENSMUSG00000106261, Ogfod2, ENSMUSG00000085433, Pitpnm2, Mphosph9, Cdk2ap1, Tmed2, ENSMUSG00000104932, Gm43476, Gm42817, Gm42498,
Ran, Sfswap, ENSMUSG00000104873, ENSMUSG00000086916, Nupr2, Gusb, Gm43483, Gm28616, Mettl27, 9030607J07Rik, Abhd11os, ENSMUSG00000106913, Rasa4, Orai2, Prkrip1, Trim56, Ache, Gm42456, Trip6, Gm43012, Pop7, 9130604C24Rik, ENSMUSG00000106237, Mir6418, Pcolce,
Lrch4, Zkscan1, Cnpy4, Taf6, Trappc14, 6330418K02Rik, Foxl3, Sun1, Mir339, Mad1l1, Eif3b, Lfng, Gm43703, Fbxl18, Actb, Grid2ip, Daglb, ENSMUSG00000097287, Lmtk2, Trrap, Arpc1b, Ptcd1, Cpsf4, Zfp655, Cdk8,
Usp12, ENSMUSG00000104845, Polr1d, Gm43600, Gm43450, A430035B10Rik, Ica1, Phf14, Gm43924, Capza2, Wnt2, Gm15595, Tspan12, Gm30270, Cadps2, Gm22267, Gpr37, Pot1a, Impdh1, 1700012C14Rik, Mest, Mkln1, Mkln1os, Lrguk, Slc23a4,
Cnot4, Luc7l2, Clec2l, Gm49041, Mgam, Trbv5, Trbv13-3, Arhgef5, Gm44731, Gm15550, Cul1, ENSMUSG00000052241, Zfp282, Zfp467, Lrrc61, ENSMUSG00000108130, Tmem176a, Tmem176b, Gsdme, ENSMUSG00000107488, Hnrnpa2b1, Cbx3, ENSMUSG00000099068, Hoxa9, Hoxa10,
ENSMUSG00000102373, Evx1os, Hibadh, Prr15, Nt5c3, ENSMUSG00000107627, Gm20674, Herc3, Fam13a, Snca, ENSMUSG00000092394, Mad2l1, Gadd45a, ENSMUSG00000076530, Igkv5-39, Rpia, Reep1, Immt, Gm44771, ENSMUSG00000108371, Sftpb, Usp39, Vamp5, Ggcx, Suclg1,
Gm29005, Gm44202, Hk2, Vax2, Vax2os, ENSMUSG00000098848, Cct7, Pradc1, Tprkb, Nat8f1, Add2, Tgfa, Pcyox1, ENSMUSG00000101655, Anxa4, Gm44153, Gm44417, Cnbp, ENSMUSG00000107798, Rpn1, Gata2, Ruvbl1, Tpra1, Gm1965, Vmn1r-ps28,
Cfap100, Wnt7a, ENSMUSG00000108804, Gm15737, Adamts9, ENSMUSG00000045095, Tafa1, Pdzrn3, Mir6373, Cntn6, Gm44399, Gm38167, Bhlhe40, 0610040F04Rik, Lmcd1, ENSMUSG00000099205, Arpc4, Rpusd3, ENSMUSG00000095146, Il17rc, Emc3, Fancd2, Brk1, Gm43964, Tatdn2,
Sec13, Gm43911, Atg7, Tamm41, Raf1, ENSMUSG00000107994, ENSMUSG00000092625, Marchf8, Gm44957, Gm9946, Zfp637, Csgalnact2, Cacna1c, Dcp1b, Il17ra, Cecr2, Gm4651, Slc6a12, Gm16556, Necap1, Spsb2, Tpi1, Lag3, ENSMUSG00000055818, Iffo1,
ENSMUSG00000089617, Gm28967, Mrpl51, Ncapd2, Cd27, Ntf3, Kcna6, 9330179D12Rik, ENSMUSG00000076327, Gm44190, ENSMUSG00000107946, Clec2d, Clec12a, Clec7a, Hebp1, Gm6728, H4c16, Gm43969, Pde6h, Dera, Lmo3, ENSMUSG00000080921, Gm15687, Gm43909, Bhlhe41,
Pthlh, Dennd5b, Myadm, Tfpt, Prpf31, Tsen34, Mboat7, Ppp6r1, Gm44878, Ccdc106, Gm15510, Rasl2-9, Zfp667, Zfp583, Zfp78, Gm16306, Smim17, Peg3, Usp29, ENSMUSG00000098657, Zfp551, ENSMUSG00000109594, Zfp329, Zfp128, Zfp446,
Zbtb45, Trim28, Mzf1, Inafm1, Gm44589, Gm5586, Prkd2, ENSMUSG00000108807, Ccdc61, Rsph6a, Six5, Eml2, Mir330, Exoc3l2, Ppp1r37, Apoe, Gm45114, Cd177, Rabac1, Gsk3a, Erf, Gm29763, Gm8902, Snrpa, Actmap,
Ltbp4, Prx, ENSMUSG00000087371, Pld3, 2310022A10Rik, Selenov, Rps16, Gm10648, Gm44699, Spred3, Psmd8, Spint2, Catsperg2, Zfp74, ENSMUSG00000063623, Zfp260, E130208F15Rik, ENSMUSG00000109049, Aplp1, ENSMUSG00000109509, Sbsn, Gm29439, Lgi4, Gramd1a, Uba2,
ENSMUSG00000108737, Gm35611, Cep89, Faap24, Ankrd27, Rgs9bp, Pdcd5, Zfp507, E130304I02Rik, ENSMUSG00000108711, Gm38340, Gm37302, Siglecl2, Gm9278, Zfp175, Klk1b11, Klk1b19-ps, 1700028J19Rik, 2410002F23Rik, Gm26247, Gm28496, Shank1, Napsa, Myh14, Atf5,
ENSMUSG00000074141, Nup62, Nosip, Prrg2, Pih1d1, Aldh16a1, Lin7b, Gys1, ENSMUSG00000076036, Bax, Plekha4, Ppp1r15a, Bcat2, Dbp, Cyth2, Gm45444, ENSMUSG00000110060, Tsg101, Gm18559, Nav2, Slc6a5, Nell1, Slc17a6, Gm45001, Fancf,
Svip, Tubgcp5, Nipa2, ENSMUSG00000087178, Herc2, Atp10a, Mkrn3, Peg12, Gm45054, BC046251, Gm23042, Adamts17, Mef2a, Lrrc28, Pgpep1l, Arrdc4, Gm44948, B130024G19Rik, Gm45715, Mctp2, Chd2, Fam174b, Gm10619, ENSMUSG00000108448, Slco3a1,
Klhl25, ENSMUSG00000108788, Mrps11, Mrpl46, Aen, Gm44974, Arpin, Zfp710, Unc45a, Man2a2, Blm, Mex3b, ENSMUSG00000109383, ENSMUSG00000108861, Mesd, Gm49493, ENSMUSG00000109341, Gm44704, Tmem135, Gm44995, Me3, ENSMUSG00000092071, Hikeshi, Picalm, 2310010J17Rik,
Tmem126b, Pcf11, Gm15413, Tsku, Uvrag, Gm45185, Gm15635, Ppme1, C2cd3, Ucp3, Fam168a, ENSMUSG00000109171, ENSMUSG00000083121, ENSMUSG00000110195, ENSMUSG00000073985, Or52d1, Trim34a, ENSMUSG00000052749, Smpd1, Trim3, Dchs1, Or2ag2, Stk33, 1700095J03Rik, Gm23100,
Zfp143, ENSMUSG00000073867, Rnf141, Lyve1, Eif4g2, Zbed5-ps, ENSMUSG00000109808, Gm24154, ENSMUSG00000085945, Tead1, ENSMUSG00000030664, ENSMUSG00000088234, Tmc7, Vps35l, ENSMUSG00000108979, Thumpd1, Acsm3, Igsf6, 1700025J12Rik, 4933432K03Rik, Scnn1g, Gm44740, Cog7, Gm44987, Chp2,
ENSMUSG00000084230, Gm17137, Xpo6, Ypel3, Taok2, Tmem219, Mylpf, Tbc1d10b, Zfp764l1, Zfp689, B130055M24Rik, Zfp629, Gm39090, Orai3, Hsd3b7, Zfp668, Gm21974, Vkorc1, Trim72, ENSMUSG00000087530, ENSMUSG00000108437, Tgfb1i1, ENSMUSG00000108481, Tacc2, Btbd16,
ENSMUSG00000050189, Fam24a, Acadsb, Ikzf5, Chst15, ENSMUSG00000109137, Abraxas2, Gm45339, Gm45440, 9430038I01Rik, Gm45683, Pwwp2b, Zfp511, Tubgcp2, Paox, Or12j3, Ifitm6, Sigirr, Ptdss2, Rplp2, Tspan4, Polr2l, Chid1, Tollip, Mob2,
Gm26143, Tnnt3, Mir483, Igf2, Cd81, R74862, Kcnq1ot1, Ppfia1, Fgf15, ENSMUSG00000096999, Ccnd1, Tpcn2, Camsap3, Xab2, Pet100, Evi5l, Map2k7, Gm49320, Ccl25, Elavl1, Shcbp1, ENSMUSG00000109566, ENSMUSG00000108941, Gm32540, ENSMUSG00000109291,
Mcf2l, F10, Lamp1, Grtp1, ENSMUSG00000099338, Tdrp, Gm45520, ENSMUSG00000094608, Gm45408, ENSMUSG00000110356, Gm16346, Spag11b, Gm45826, Atp7b, Alg11, Nek3, Vps36, Plat, Ap3m2, ENSMUSG00000054822, Golga7, Gm45412, Adam5, ENSMUSG00000088736, Plekha2,
ENSMUSG00000110148, Fgfr1, Nsd3, Lsm1, Bag4, Ash2l, ENSMUSG00000109603, Plpbp, ENSMUSG00000091154, Adgra2, Tti2, Snord13, Ubxn8, Rbpms, ENSMUSG00000110367, Asah1, 2810404M03Rik, Adam34, Fat1, ENSMUSG00000110409, Mtnr1a, Lrp2bp, Irf2, Gm16675, Cdkn2aip,
Dctd, Gm45455, Spata4, ENSMUSG00000089708, Hdnr, Scrg1, Hmgb2, Hpf1, ENSMUSG00000045746, Cbr4, Tmem192, Gm45242, Marchf1, Tma16, Nat2, Csgalnact1, Atp6v1b2, Slc18a1, Lzts1, Slc25a42, ENSMUSG00000109523, Uba52, Pgpep1, ENSMUSG00000080058, Rab3a,
Mpv17l2, Kcnn1, ENSMUSG00000020887, Ccdc124, ENSMUSG00000077563, Mir7067, Babam1, Pgls, Ednra, Otud4, Gm45431, Frem3, Gm27048, ENSMUSG00000110045, Clgn, Scoc, Ndufb7, Ddx39a, Podnl1, ENSMUSG00000092826, Prdx2, Thsd8, Hook2, Get3, Mylk3,
Dnaja2, Itfg1, Phkb, Lonp2, ENSMUSG00000074178, Cyld, Sall1, Chd9, Gm45640, Gm45643, Rbl2, ENSMUSG00000090778, ENSMUSG00000099664, ENSMUSG00000110274, Gm45335, Mt2, Gm45774, Herpud1, Nlrc5, Psme3ip1, Gm31036, Cfap20, 4933406B17Rik, Cfap263, Ndrg4,
ENSMUSG00000110489, Gm45258, Cdh11, Ciao2b, Phaf1, Matcap1, ENSMUSG00000110611, Tsnaxip1, Ranbp10, Dpep2, Esrp2, Slc7a6, Gm22085, Vps4a, Gm16208, Zfhx3, Gm38042, Mir3108, Dhodh, Hydin, ENSMUSG00000097409, Znrf1, Zfp1, Bcar1, Tmem170,
Maf, 1700030J22Rik, Mlycd, Dnaaf1, Hsdl1, Wfdc1, Meak7, Gm15684, 6430548M08Rik, Gm26971, Gins2, ENSMUSG00000097773, Clmb, Irf8, Map1lc3b, Zc3h18, Cyba, Snai3, Rnf166, Ctu2, Piezo1, Cdt1, Acsf3, Gm39271, Rpl13,
Chmp1a, Spata33, Dbndd1, Drc4, Rab4a, Ccsap, Taf5l, Pgbd5, Fsaf1, Egln1, Gm16237, Ntpcr, Irf2bp2, Gm10722, Gm11168, Gm10720, Gm10719, Gm10717, Gm24896, Casp4, Ddi1, Mmp12, Mmp8, Mmp20, Yap1,
Gm45494, Gm16833, Cntn5, Jrkl, Fam76b, 1700019J19Rik, Endod1, ENSMUSG00000111330, Gm7769, Zfp560, ENSMUSG00000110910, Zfp26, Zfp846, Olfm2, Icam4, Pde4a, Cdkn2d, Ap1m2, Anln, Bmper, Acad8, Thyn1, Jam3, Opcml, Ntm,
Adamts15, Adamts8, ENSMUSG00000111673, Prdm10, 4930517E14Rik, ENSMUSG00000111771, Gm47481, Arhgap32, Gm39317, Gm27163, Gm37192, St3gal4, 4930581F22Rik, ENSMUSG00000066771, Stt3a, Gm26787, Robo3, Gm16095, Hspa8, ENSMUSG00000064791, Mir125b-1, Gm28119, Gm35835, Arhgef12, A030010E16Rik,
Thy1, Hinfp, Hyou1, ENSMUSG00000111088, Gm26306, Gm47205, Tmem25, Gm48702, Kmt2a, Smim35, Tmprss4, A830035O19Rik, Cadm1, Rexo2, Zw10, ENSMUSG00000105991, Tmprss5, Sdhd, Timm8b, Dlat, Dixdc1, ENSMUSG00000099213, Cul5, Gm16124, Rab39a,
Slc35f2, Gldn, Chrnb4, Ube2q2, Scaper, Gm7435, Rcn2, Gm47175, Sin3a, Prmt2ip, Fam219b, ENSMUSG00000097445, Scamp2, Cplx3, Cd276, ENSMUSG00000103486, Gm33180, Pkm, ENSMUSG00000095956, 2300009A05Rik, Gm16759, Gm36033, ENSMUSG00000093239, Gm48855, Hacd3,
Igdcc4, Gm47270, Gm17749, Rbpms2, Zfp609, Gm16073, Snx22, Snx1, Usp3, Aph1c, Gm17098, Tln2, Vps13c, Gtf2a2, Myo1e, Adam10, Zfp280d, Gm27253, Gm37955, Prtg, Rab27a, Gm24141, Gnb5, ENSMUSG00000111348, Mapk6,
4933433G15Rik, Gm37871, ENSMUSG00000111335, ENSMUSG00000065037, C920006O11Rik, Mto1, Gm17324, Eef1a1, Htr1b, Gm37307, Bckdhb, Gm36278, Gm48821, Gm48832, ENSMUSG00000056031, ENSMUSG00000111418, Tbx18, Syncrip, Morf4l1, Plscr1, Plod2, ENSMUSG00000065346, Pls1, Pxylp1, Rbp2,
Armc8, Il20rb, Ky, Gm29387, Ryk, Cdv3, Cpne4, Nudt16, Pik3r4, Poc1a, Rpl29, Parp3, Rrp9, Hemk1, 6430571L13Rik, Rassf1, Hyal3, Naa80, Rnf123, Amt, Gm25456, Klhdc8b, Qrich1, Slc26a6, Gm37284,
Ccdc51, Tma7, Nme6, ENSMUSG00000070282, Cdc25a, Elp6, Setd2, Gm43127, Ccrl2, Lrrfip2, Pdcd6ip, Fbxl2, Dync1li1, Cmtm7, Gpd1l, Gm31410, Gm17396, Cmc1, Gm17399, Gm33460, Golga4, Xirp1, Rpsa, Gm24044, Gm39456,
ENSMUSG00000111533, Gm47063, Ulk4, ENSMUSG00000110863, Zbtb47, ENSMUSG00000097820, Gask1a, Snrk, Gm47122, Limd1, ENSMUSG00000110834, 2010315B03Rik, Tfe3, Tbc1d25, Ebp, Ftsj1, Rpgr, Gm14493, 5730405O15Rik, Usp9x, ENSMUSG00000093217, Fundc1, Uba1, Slc25a5, Rpl39,
Thoc2, Stag2, Enox2, Or1aa2, Firre, Hs6st2, Mir450b, Rtl8a, Tmem185a, ENSMUSG00000077309, Mtmr1, Cd99l2, Vma21, F8a, Zfp275, Idh3g, Ssr4, Mecp2, Gdi1, Ikbkg, G6pdx, Gm14695, Vbp1, Rab39b, Cfap47,
Pcyt1b, Maged1, Amer1, Msn, ENSMUSG00000073051, Foxo4, Nono, Rtl5, Tsix, Taf9b, Fndc3c1, Brwd3, 2810403D21Rik, Sh3bgrl, Hdx, Gm14939, Klhl4, Xkrx, Armcx1, Armcx6, Tceal5, Rnf128, Rbm41, Col4a5, Phf8,
Huwe1, Hsd17b10, Tspyl2, Spin2c, Gm25429, ENSMUSG00000083166, Cnksr2, Pdha1, Gm15201, Rbbp7, Syap1, Ap1s2, Tceanc, Msl3
